Attachment of GPI anchor to uPAR
Homo sapiens, Harmonizome dataset Reactome Pathways 2024

Link: https://reactome.org/PathwayBrowser/#/R-HSA-162791
Set type: pathway
Association: protein-pathway associations from curated pathways
Measurement: association by literature curation

Genes (7):
GPAA1 PGAP1 PIGK PIGS PIGT PIGU PLAUR
